Organism: Saccharomyces cerevisiae S288C
Source: Gene Ontology annotations
Aspect: biological process
Evidence codes: IMP mutant phenotype

Genes annotated directly (2):
- BCD1 (Bcd1p): involved in, IMP PMID:12837249
- DBR1 (RNA lariat debranching enzyme): involved in, IMP PMID:9740128

Further genes annotated to more specific terms (53):
NOP56 SWD2 SEN1 LEO1 RRP40 SUP45 CTR9 CWC24 RRP6 RTF1 POP4 MTR3 POP3 RRP4 LRP1 SET2 CBF5 RNT1 AIR2 TBF1 RAT1 PTI1 POP6 YMR265C PRP4
RRP46 PRP2 SNU13 TRF5 REF2 POP5 RAD6 AIR1 MTR4 BUR2 YSH1 POP7 NAB3 RPR2 PAF1 PAP2 SSU72 RPP1 XRN1 PXR1 NOP1 NRD1 PAP1 SKI6 POP8
POP1 RPR1 NOP58

GO term: sno(s)RNA metabolic process
The chemical reactions and pathways involving snoRNA, small nucleolar RNA, any of a class of small RNAs that are associated with the eukaryotic nucleus as components of small nucleolar ribonucleoproteins. They participate in the processing or modifications of many RNAs, mostly ribosomal RNAs (rRNAs) though snoRNAs are also known to target other classes of RNA, including spliceosomal RNAs, tRNAs, and mRNAs via a stretch of sequence that is complementary to a sequence in the targeted RNA.
Identifier: GO:0016074
Parent terms: is a RNA metabolic process
Child terms with annotated genes: sno(s)RNA transcription (10); sno(s)RNA catabolic process (5); box C/D sno(s)RNA metabolic process (17); box H/ACA sno(s)RNA metabolic process (2); sno(s)RNA processing (44)
